# larval LL1 motor neuron

Organism: Drosophila melanogaster
Source: FlyBase phenotype annotations (phenotypic class, or the anatomical structure affected)

Larval motor neuron that innervates the lateral longitudinal muscle 1 via type Ib synapses (Landgraf et al., 1997; Hoang and Chiba, 2001; Meng et al., 2019). It is the last-born U neuron, developing from the sixth ganglion mother cell that differentiates from neuroblast NB7-1 (Seroka et al., 2020). It has a monopolar morphology and its dendrites remain ipsilateral (Seroka and Doe, 2019; Meng et al., 2019).

Genes whose perturbation gives this phenotype (2):
- Ank2 (Ankyrin 2): Ank2<XLΔ> (larval stage) PMID:29487108; Ank2<f00518> (larval stage) PMID:29487108
- futsch (futsch): futsch<CR13> (larval stage) PMID:29487108

Further genes annotated to more specific terms (1):
- DAAM (Dishevelled Associated Activator of Morphogenesis)

Identifier: FBbt:00110234
Synonyms: MN-LL1 neuron; MN4-Ib; U5 motor neuron; U5 neuron
Parent terms: is a U neuron; is a type Ib motor neuron; is a larval internal muscle motor neuron
Child terms with annotated genes: larval A1-7-innervating LL1 motor neuron (1)
